Organism: Homo sapiens
Source: CellMarker 2.0
Tissue: Medial ganglionic eminence
Condition: normal

Marker genes (3):
- LHX8 (LIM homeobox 8): experiment (PMID 34737447)
- NKX2-1 (NK2 homeobox 1): experiment (PMID 34737447)
- NR2F1 (nuclear receptor subfamily 2 group F member 1): experiment (PMID 34737447)

Cell type: Medial ganglionic eminence cell, Medial ganglionic eminence
Papers: Interneuron origin and molecular diversity in the human fetal brain. Nature neuroscience 2021 (PMID 34737447)
